Disease: arthrogryposis, renal dysfunction, and cholestasis 1
Species: Drosophila melanogaster
Database: Alliance of Genome Resources disease annotations
Description: An arthrogryposis, renal dysfunction, and cholestasis that has material basis in homozygous or compound heterozygous mutation in VPS33B on 15q26.1.
Identifier: DOID:0111353
Synonyms: ARCS1; biliary malformation with renal tubular insufficiency; cholestatic jaundice and renal tubular insufficiency; Lutz-Richner-Landolt syndrome; renal tubular insufficiency, cholestatic jaundice, and multiple congenital anomalies
Parent terms: is a ARC syndrome; is a Jaundice; is a Multiple Abnormalities
Evidence codes: IEA electronic annotation

Associated genes (1):
- Vps33B (Vacuolar protein sorting 33B): implicated via orthology, IEA based on VPS33B (Hsa)
